Disease: Spastic Paraplegia and Psychomotor Retardation with or without Seizures
Species: Homo sapiens
Database: Rat Genome Database disease ontology annotations
Description: An autosomal recessive complex neurodevelopmental disorder with onset in infancy. Affected children show hypotonia followed by severely impaired global development and significant motor disability. (OMIM)
Identifier: DOID:9005075
Synonyms: HACE1-related condition; spastic paraplegia-psychomotor retardation-seizures syndrome; spastic paraplegia-severe developmental delay-epilepsy syndrome; SPPRS
Parent terms: is a Neurodevelopmental Disorders
Evidence codes: IAGP association of genotype and phenotype

Genes annotated directly (1):
- HACE1 (HECT domain and ankyrin repeat containing E3 ubiquitin protein ligase 1): IAGP from ClinVar; IAGP from OMIM; IAGP from ClinVar PMID:25741868; 3 more
